# PMC4388387-pone.0122333.s003.xlsx-178 WTG down-Bibiographic Analysis About Wnt Target Genes Down-Regulated In TNBC Cell Lines HCC38 Or MDA-MB-468 Stimulated With Wnt3a For 6H

Organism: Homo sapiens
Source: Enrichr library Rummagene signatures
Set type: gene sets mined from supplementary tables of open-access papers
Resource: https://rummagene.com/

Labelled down (163):
ACR, ADAMTS3, ADORA2A, ALKAL2, ANGPT1, ARHGAP28, ARMCX1, B3GALT2, B3GNT7, BAHCC1, BARX2, BDKRB2, BHLHE41, BMF, BMP2, CA2, CELF5, CHST9, CITED2, CLDN4, CLDN8, CSF1, CYP26A1, CYP26B1, CYRIA,
CYYR1, DAPK1, DBP, DDIT4, DEGS2, DIO2, DLX1, DLX2, EDN2, ELF3, ENTPD8, EPB41L4A, EPHB3, ETS1, EVI2B, FAM13A, FAT4, FBXO32, FGFR2, FHL1, FIGN, FITM1, FOXI1, FZD8, G0S2,
GABRE, GAS1, GATA2, GCNT1, GIPR, GLCCI1, GPR139, GPR21, H2AJ, HECW2, HLX, HOXC6, HRCT1, IGFBP5, IGSF10, IL12A, IL17RE, IL7R, INHBB, IRX3, IRX5, ITGB3, KCNK12, KCNK2, KDR,
KLHL38, KMO, KRT16, LIPH, LMCD1, LMO3, LRRC8C, LRRTM4, MAB21L1, MAP3K13, MESP2, MMP13, NKX1-2, NPY1R, NR3C2, NRG4, NTN4, OLFM4, OPRK1, OPRL1, OR10G4, OR10G8, OR10G9, OR4M1, OR4M2,
OR4M2B, OXT, PCDH8, PDGFRA, PDGFRB, PELI2, PEX11A, PIK3R3, PLCD4, PNRC1, PPP1R3C, PRKCD, PTCHD1, PTGFR, PYY, PYY3, RAB9B, RAP1GAP, RARA, RARB, RASD2, RASSF5, RPS6KA5, SCNN1G, SEMA3E,
SEMA6D, SIX2, SLC15A2, SLC25A27, SLC26A2, SLITRK5, SNPH, SORBS2, SPDEF, SPTLC3, SRPX2, SSBP2, STARD13, STC1, STEAP4, STON1, STON1-GTF2A1L, TACR1, TCP11L2, TFCP2L1, TLR1, TLR3, TNFAIP2, TNFSF10, TSC22D3,
TSHZ2, TXNIP, UBXN10, UST, VASN, VEGFA, VEGFC, VWDE, WNT7B, ZFP36L1, ZMIZ1, ZXDA, ZXDB

Study: PMC4388387
